Gene set: SLC5A3
Species: Homo sapiens
Database: Harmonizome dataset Pathway Commons Protein-Protein Interactions
Description: solute carrier family 5 (sodium/myo-inositol cotransporter), member 3.  (NCBI Entrez Gene Database, 6526)
Link: http://www.ncbi.nlm.nih.gov/gene/6526
Set type: interacting protein
Association: protein-protein associations from low-throughput or high-throughput protein-protein interaction data
Measurement: association by data aggregation

Genes (252):
AASDHPPT ACTB ACTN2 AHCYL2 AKAP11 AKAP9 ALB ALDOA ALKBH2 ANGPT2 ANKAR ANKRD17 ANXA2 ASPH ATG7 ATP1A1 ATP5F1A ATP6V1G2 BOLA2 BPNT1 C11orf58 CAB39 CALB1 CALCOCO2 CALM1
CALU CAMK2A CAMK2B CAMK2D CAMK2G CDIPT CEP290 CHEK1 CKB CKM CKMT1A CNN3 CNTNAP2 CPLX1 CRISPLD2 CSNK2A1 CSNK2B CTTN CWC15 DCD DDAH1 DDX24 DEPDC7 DLG4 DMWD
DNAJA1 DNAJC9 DNM1 DPYSL2 DRC4 DSG1 DSP DTD1 DYNLL1 ECH1 EEF1A1 EIF5A EMD ENO3 EPB41L3 ERC2 EXOC1 EXOC4 FAR1 FARSB FBXO2 FH FLG2 FLNA FLNC
FN1 FSCN1 FTO FYCO1 GAPDH GDI1 GDI2 GEMIN2 GEMIN4 GFM1 GFM2 GNAI1 GNPAT GPATCH4 GPC4 GPHN GPN3 GRB10 GRIN1 GRIN2A GRIN2B GRIN2C GRIN2D GSTM1 GUK1
GYS1 HADHA HADHB HBA2 HCFC1 HIRIP3 HNRNPA2B1 HNRNPF HOXB9 HOXC9 HRNR HSP90AA1 HSPA5 HSPA6 HSPA8 HSPA9 HSPB1 IGHG1 IQCB1 IQGAP3 ITGA11 LARP7 LDHAL6A LOX LPCAT2
LRRC1 LTN1 MAG MAP1B MAPRE1 MDH1 MEPCE MICU1 MRPL15 MRPL16 MRPL41 MRPL44 MRPL58 MRPL9 MRPS11 MRPS16 MRPS21 MRPS31 MSR1 MYH9 MYO1C NAP1L1 NEFL NEFM NRDC
NUDT3 NUP188 NUP93 OXCT1 PAFAH1B1 PARK7 PARP1 PCP4 PCP4L1 PDCD2L PEA15 PEBP1 PEX5 PFDN2 PGAM1 PGD PGK1 PIN1 PLS3 POLR2G PPM1G PPP2R2C PPP2R2D PPP3R1 PRDX1
PRKDC PRPF31 PSMA1 PSMA2 PSMA3 PSMA4 PSMA5 PSMA6 PSMA7 PSMB1 PSMB2 PSMB3 PSMB5 PSMB6 PSMB7 PSME3IP1 PTPN11 QDPR RAB14 RAB1A RAB35 RAB3C RAD54L2 RANGAP1 RCN2
RNF138 RNH1 RRBP1 SART1 SCRIB SDE2 SEC16A SERPINH1 SGPL1 SH3BGRL2 SKP1 SLC25A3 SLX1B SLX4 SMN2 SPATA24 SQOR STXBP1 SVOPL SYN2 TBC1D4 TCOF1 THBS1 TK1 TPI1
TRIM21 TTLL12 TUBA1A TUBA1B TUBA1C TUBA4A TUBA4B TUBB TUBB2A TUBB3 TUBB4B TUBB6 TUBB8 TWF2 UBA5 UBC UBE2K UBE2O UBE2V1 UBE3B UBR5 UCHL1 VAMP2 XPOT YBX1
YWHAB ZNF282
